Phenotype: decreased protein localization to chromatin at ncRNA genes
Species: Schizosaccharomyces pombe
Database: PomBase single-locus phenotype annotations
Description: A cell phenotype observed in the vegetative growth phase of the life cycle in which the localization of a protein to chromatin at non-coding RNA genes is decreased.
Identifier: FYPO:0004346
Synonyms: decreased protein localisation to chromatin at ncRNA genes; decreased protein localization to chromatin at ncRNA genes during vegetative growth; decreased protein localization to chromatin at non-coding RNA genes; reduced protein localization to chromatin at ncRNA genes
Parent terms: is a decreased protein localization to chromatin during vegetative growth
Child terms with annotated genes: decreased protein localization to chromatin at rDNA (14)

Genes whose perturbation gives this phenotype (2):
- nc-pho1 (ncRNA): prt-3delta (partial_nucleotide_deletion, Not assayed or wild type, Chromatin immunoprecipitation experiment) PMID:29618061
- nts1 (protein Nts1): nts1delta (deletion, Chromatin immunoprecipitation experiment) PMID:25002536

Further genes annotated to more specific terms (14):
- nuc1 (DNA-directed RNA polymerase I core subunit Nuc1)
- rpb1 (DNA-directed RNA polymerase II subunit Rpb1)
- bir1 (survivin Bir1)
- ani2 (FKBP-type peptidyl-prolyl cis-trans isomerase)
- tor2 (TORC1 serine/threonine protein kinase Tor2)
- tor1 (TORC2 serine/threonine protein kinase Tor1)
- gad8 (serine/threonine protein kinase (AGC family) Gad8)
- ark1 (aurora kinase)
- dcr1 (dicer)
- csm1 (microtubule-site clamp monopolin complex subunit Csm1/Pcs1)
- acr1 (RNA polymerase I upstream activation factor complex subunit Acr1)
- clr4 (histone lysine H3-K9 methyltransferase (Suv39) Clr4)
- cbp1 (ARS-binding protein Cbp1)
- mis4 (adherin Mis4)
